# rRNA (uridine-C5-)-methyltransferase activity

Organism: Mus musculus
Source: Gene Ontology annotations
Aspect: molecular function
Evidence codes: IDA direct assay; IEA electronic annotation; ISO sequence orthology

Catalysis of the reaction: S-adenosyl-L-methionine + rRNA = S-adenosyl-L-homocysteine + rRNA containing C5-methyluridine.

Genes annotated directly (1):
- Trmt2b (TRM2 tRNA methyltransferase 2B): enables, IDA PMID:31736397; IEA; ISO

Identifier: GO:0070041
Parent terms: is a C-methyltransferase activity; is a rRNA (uridine) methyltransferase activity
